# articulation disorder

Organism: Xenopus laevis
Source: Alliance of Genome Resources disease annotations
Evidence codes: IEA electronic annotation

A speech disorder that involves mispronouncing speech sounds by omitting, distorting, substituting, or adding sounds which can make speech difficult to understand.

Associated genes (5):
- cntnap2.L (contactin associated protein 2 L homeolog): implicated via orthology, IEA based on CNTNAP2 (Hsa)
- cntnap2.S (contactin associated protein 2 S homeolog): implicated via orthology, IEA based on CNTNAP2 (Hsa)
- f5.L (coagulation factor V (proaccelerin, labile factor) L homeolog): implicated via orthology, IEA based on F5 (Hsa)
- foxp2.L (forkhead box P2 L homeolog): implicated via orthology, IEA based on FOXP2 (Hsa)
- foxp2.S (forkhead box P2 S homeolog): implicated via orthology, IEA based on FOXP2 (Hsa)

Further genes annotated to more specific terms (2):
ap4e1.S, polg.L

Identifier: DOID:4186
Synonyms: articulation disorders; articulation impairment; developmental articulation disorder; developmental articulation disorders; disarticulation disorder; disarticulation disorders
Parent terms: is a speech disorder
Child terms with annotated genes: stuttering (1); Dysarthria (1)
